mmu-miR-291b-3p
Mus musculus, Enrichr library miRTarBase 2017

Set type: experimentally supported targets of a microRNA
Resource: http://mirtarbase.mbc.nctu.edu.tw/

Genes (16):
Auts2 Cdkn1a Coa5 Eif1ad Fam168b Fgfr1op2 Kdm2a Map3k12 Mmab Myl6b Neurl1b Ppp1r3b Prkaa1 Rela Timp2 Tnrc6b
